Phenotype: rectal hemorrhage
Species: Rattus norvegicus
Database: Rat Genome Database, Mammalian Phenotype annotations
Description: bleeding in the rectum
Identifier: MP:0003293
Synonyms: rectal bleeding; rectal haemorrhage
Parent terms: is a large intestine hemorrhage

Genes whose perturbation gives this phenotype (1):
- Apc (APC regulator of WNT signaling pathway): PMID:17360473
